# fatty acid derivative transport

Organism: Homo sapiens
Source: Harmonizome dataset GO Biological Process Annotations
Set type: biological process
Association: gene-biological process associations from curated gene annotations
Measurement: association by literature curation

The directed movement of a fatty acid derivative into, out of or within a cell, or between cells, by means of some agent such as a transporter or pore. (Gene Ontology, GO_1901571)

Genes (16):
ABCC2, ACE, ANXA1, BDKRB2, DRD2, DRD3, DRD4, KISS1R, NMB, NMUR2, PLA2G1B, PLA2G4A, PLA2G4F, PLA2G5, PNPLA8, SLCO2A1

Link: http://amigo.geneontology.org/amigo/term/GO:1901571
